Organism: Homo sapiens
Source: Probes & Drugs

Targets (7):
- GRIN1 (glutamate ionotropic receptor NMDA type subunit 1): biochemical pActivity 7.4
- GRIN2B (glutamate ionotropic receptor NMDA type subunit 2B): biochemical pActivity 7.4
- GRIN2D (glutamate ionotropic receptor NMDA type subunit 2D): biochemical pActivity 7.4
- GRIN3B (glutamate ionotropic receptor NMDA type subunit 3B): biochemical pActivity 7.4
- GRIN2A (glutamate ionotropic receptor NMDA type subunit 2A): biochemical pActivity 7.4
- GRIN3A (glutamate ionotropic receptor NMDA type subunit 3A): biochemical pActivity 7.4
- GRIN2C (glutamate ionotropic receptor NMDA type subunit 2C): biochemical pActivity 7.4

Compound: d-CCPene
